Organism: Homo sapiens
Source: ChEA3 tissue library, lung
Content: genes co-expressed with the factor in samples of this tissue

Co-expressed genes (300):
DAZ1, DAZ4, ZFHX3, HS3ST4, DAZ2, NGB, RP11-120K18.3, KLHL14, NOVA2, SPANXN2, SP7, CYP4A43P, NEUROD4, FOXB2, STUM, IPO8, NRTN, SKOR2, POU3F3, ELAVL2, CYP4A44P, CTD-2593A12.2, FEZF2, PGBD4P6, DDX11,
KCNA1, DCX, RP11-651K21.1, ZIC2, CRB3P1, MYO5B, INPPL1, SOWAHA, FOXG1, NELL1, TGM6, GAD2, NR2F1, DRD2, AC026369.1, NLRP4, AC008694.3, TNRC18P3, FOXN4, HEY2, COCH, GARIN1B, TARDBPP2, AC236040.1, PRAMEF33,
INSM1, DUSP8P2, PROP1, RXRG, DUSP8P1, GPR45, RP11-191L9.5, NF1P7, RP11-290L1.6, PPFIA2, DPPA5, U40455.1, LLNLF-136C3.1, RP1-142F18.2, SLC25A6P1, PCDH8P1, OR52E3P, REXO1L8P, GSTA10P, OR4G11P, MED15P6, VN1R87P, MEST, MAP1B, TMEM252,
SINHCAF, AC019178.3, CYP1D1P, AC018641.7, ACTR3BP6, DLX3, RP5-837O21.2, TNRC18, CDC42BPG, NPTXR, FOXD4L4, THAP12P6, POU4F2, KRT9, VWA5B2, GREB1L, RALYL, RP11-417L14.1, RP11-54D18.2, RP11-235G24.2, RP11-1223D19.5, RP4-791K14.2, DUX4L9, SPATA31D1, SLC22A7,
CCDC179, PLEKHG7, QRFPR, RP11-333A23.2, RLIMP2, AC060834.2, TRAF6P1, AC016909.2, RS1, UCP3, RP11-17E4.1, SH2D7, GAPDHP52, TRIM9, MEIOSIN, ARHGAP36, NAA11, DTNA, GRIA2, SLC16A11, RNF182, DUX4, KCNS2, SLC17A6, SPDYE7P,
PCDH9, HAO2, RPL23AP35, MEP1B, CHODL, UCN3, AC003080.4, KCNH8, GDF5-AS1, RP11-159K7.1, ENPP7, PRODH2, PURG, BCR, OR7E37P, RP11-155N3.4, SNRPEP9, RP11-222O23.1, MYO16, LHFPL3, TCF24, SMAD6, NOXRED1, KCNH3, GABRA1,
BECN2, GSG1L, RP3-422G23.4, ANKRD20A9P, PEG3, SNX27, PAQR4, FOXI2, RP11-844P9.2, RBMY2AP, OR9K1P, ADGRL1, CYP1A1, FOXA1, RREB1, ZNF687, PHB1P9, HOXD12, ATP7B, GPRIN1, KIF5C, RP11-43P8.2, BP-2171C21.6, CYP4A27P, BSN,
KCTD16, RP11-15K19.2, PRKD1, KDM3B, MTND4P20, R3HDM2P2, CHRM4, SACK1H, MTCO1P24, TUBAL3, PAX9, RPRM, ELAVL4, GATAD2B, TRDN, AC026271.5, PPM1E, DLX6, CEP295NL, RBBP8P1, PLXNB2, STRN3, RP11-350E12.5, ZIC5, SYTL5,
RBMY2CP, RBMY2DP, MROH1, DOT1L, DACT1, SCGB1D2, PAX4, ANKRD34A, CABP7, GLRX5, H2AP, NCAM2, CER1, RP11-129H15.1, AFF2, LFNG, SNX18P8, RP11-496I2.7, SCGN, SPTBN2, MYO3A, CCKBR, SETDB1, JPH3, DMRTA1,
ALK, RP11-346C16.2, SAMD11P1, BMF, AQP7P2, XKR7, MYCN, UPP2, CLTCL1, PHACTR3, NOL4, HEPACAM2, SEMA6A, RP11-382H24.2, PHYHIPL, ENSA, BTBD17, CKB, POLE, FLRT1, SLED1, ABCC8, CHRD, AP000857.2, DENND4B,
CHST1, RP11-345F18.1, XXBAC-BPG299F13.15, DPY19L2, SNRPEP6, TDRKH, NCOR2, SBF1, EPHA6, RP11-958N24.1, CABIN1, RALGAPA1, PKD1, BP-2171C21.5, LRP5, REC8, IRF2BPL, ZNF48, TMEM132E, ADAM22, RP11-598O12.1, INTS3, HECTD1, HOXC10, RP11-324F21.1,
RP11-438N5.4, CDK5R2, KIFC2, RCC2P6, GDF7, PPFIA1, TRMT9B, SEMA3F, AC096664.1, ATP2B3, RP11-188C12.2, PKD1P1, TUBGCP3, TACC2, CUEDC1, AL354822.1, ARVCF, CGN, PHRF1, RP11-90D4.4, HPS4, TMEM74, MCIDAS, SETP22, EXOC3L4

Transcription factor: SP8 (Sp8 transcription factor)
